# dorsal root ganglion

Organism: Danio rerio
Source: FishEnrichr library Phenotype GeneRIF Predicted zscore
Set type: genes predicted for the term from their co-expression with genes already linked to it

Genes (108):
ppp2r3a foxo1a itgb1a igf1rb gpr84 cxcl8b.1 fosl2 il6 cdh5 hspa12b mmp15a sele mcamb igf2b tnfrsf1a trpv4 kdrl notch1b creb3l2 flt4 hmcn2 adgrg6 prdm5 ldb2a dusp6
ltbp3 cldnb klf6a gpr132b col1a1b heg1 notch2 tet1 wwtr1 kdr frem1b jag1b tgfb1a disp1 mmp11a ednraa kdm6ba fbn3 tfec flncb dlx2a ahr2 myo18ab myo1b tgfb2
il6st ctsk tspan36 myh10 ephb4b ntn2 mmp14a prdm1a mmp15b foxc1b boc rhoua trpv1 hey1 cdon fgfr2 tgfb3 p2rx7 sox5 rgs2 vap tnfb slc20a1b il1b lama5
wnt2ba plxnb2a.1 tie1 kremen1 macf1a vclb kank2 fn1a sox9a myo1cb lrp5 angptl2b vgll4b rock2a mmp14b pmaip1 hes1 gna12a col12a1b sfrp2 gadd45aa cxcl11.1 ptch2 pdgfra slc7a7
hapln1a bmp10 csf3a itga8 flt1 cxcl8a nrarpa pdgfrb
